Disease: glycogen storage disease II
Species: Rattus norvegicus
Database: Alliance of Genome Resources disease annotations
Description: A glycogen storage disease characterized by cardiomyopathy and muscular hypotonia are the cardinal features.
Identifier: DOID:2752
Synonyms: acid alpha-glucosidase deficiency; acid maltase deficiencies; acid maltase deficiency; acid maltase deficiency disease; Adult Glycogen Storage Disease Type II; alpha-1,4-glucosidase deficiencies
Parent terms: is a autosomal recessive disease; is a glycogen storage disease; is a Lysosomal Storage Diseases, Nervous System
Evidence codes: IEA electronic annotation

Associated genes (1):
- Gaa (alpha glucosidase): implicated via orthology, IEA based on GAA (Hsa), Gaa (Mmu), gaa (Dre)
